# PMC3045450__F4

Organism: Homo sapiens
Source: Harmonizome dataset PFOCR Pathway Figure Associations 2023
Set type: pathway

NAViGaTing the Micronome - Using Multiple MicroRNA Prediction Databases to Identify Signalling Pathway-Associated MicroRNAs (Pathway Figure Optical Character Recognition, )

Genes (14):
- AKT1 (AKT serine/threonine kinase 1)
- EIF4E (eukaryotic translation initiation factor 4E)
- EIF4EBP1 (eukaryotic translation initiation factor 4E binding protein 1)
- FOXO1 (forkhead box O1)
- PARK7 (Parkinsonism associated deglycase)
- PDK1 (pyruvate dehydrogenase kinase 1)
- PIK3CA (phosphatidylinositol-4,5-bisphosphate 3-kinase catalytic subunit alpha)
- PIK3R2 (phosphoinositide-3-kinase regulatory subunit 2)
- PTEN (phosphatase and tensin homolog)
- RHEB (Ras homolog, mTORC1 binding)
- RPS6KB1 (ribosomal protein S6 kinase B1)
- TP53 (tumor protein p53)
- TSC1 (TSC complex subunit 1)
- TSC2 (TSC complex subunit 2)

Study: PMC3045450
Link: https://pfocr.wikipathways.org/figures/PMC3045450__F4.html
